DAB2
Homo sapiens, miEAA, NPInter mature

microRNAs (11):
- hsa-miR-3143
- hsa-miR-663b
- hsa-miR-339-3p
- hsa-miR-4303
- hsa-miR-4260
- hsa-miR-1248
- hsa-miR-140-3p
- hsa-miR-877-3p
- hsa-miR-876-3p
- hsa-miR-26a-2-3p
- hsa-miR-26b-3p
